# Noc2p-Noc3p complex

Organism: Homo sapiens
Source: Gene Ontology annotations
Aspect: cellular component
Evidence codes: IBA biological aspect of ancestor

A heterodimer associated with 66S preribosomes; predominantly nucleoplasmic, but also locates to the nucleolus; involved in ribosomal large subunit biogenesis.

Genes annotated directly (1):
- NOC2L (NOC2 like nucleolar associated transcriptional repressor): part of, IBA

Identifier: GO:0030691
Parent terms: is a Noc complex; part of preribosome, large subunit precursor
